HEY2 (hes related family bHLH transcription factor with YRPW motif 2)
Homo sapiens, ChEA3 tissue library, skin

Content: genes co-expressed with the factor in samples of this tissue

Co-expressed genes (300):
PPM1B, ANKRD46, PCMTD1, H3-3A, SIAH1, NAP1L2, NPY1R, LSM14A, MKRN1, CD9, TSPAN13, PANK1, YTHDC1, YTHDF2, AXIN2, RAB14, HIPK1, PPP4R3A, XK, RAB6A, SLC22A3, PDCD4, MBTD1, NEBL, CCDC152,
PPP1R2, PREPL, P2RY1, CLDN8, ID4, CH507-9B2.9, SRRM1, GLCCI1, ZBTB18, ZFAND6, NPTN, MMD, POLR2M, OTUD1, SRSF2, GCH1, CD1A, CD1E, UVSSA, YTHDF1, AADACL2, KDM2B, CLCN3, CHPT1, ZNF273,
RALA, UBE4B, RAB1A, MYLIP, LDLRAD3, CLPX, MYB, KIF21A, CLINT1, PHYHIPL, CDC37L1, MRFAP1L1, TRA2A, SLC19A2, GCA, LRRC1, PPP6C, CA13, CPEB2, RALYL, GLB1L3, MAT2B, ZC2HC1A, TUSC1, NDUFA5,
RP11-569G9.7, TNFRSF13C, OARD1, REEP1, ENDOU, STK24, GIPC2, TFAP2C, ZNF711, FAM135A, RERGL, C11orf71, BCL11B, PCDHB4, SLC22A5, TRIT1, MAP4K5, CNOT6, RP11-35D5.4, NUDT4, HESX1, P2RY14, MEAF6, ARHGEF35, KMT2E,
BTC, PRRC1, GATM, ITM2A, CCL15-CCL14, HNRNPA0, NAB1, VBP1, SH3BP2, OTUD7A, AUTS2, PLEKHF2, RMND5A, CLCN4, RTN3, PSMD5, ACADL, PPP3CB, ZRANB2, SLC15A1, RNF149, UBE2E2, L3MBTL4, ATP1B1, RETREG1,
GJA1, BRWD3, LRRC8B, ADSS2, ZNF677, CPEB3, FEM1B, CTD-2287O16.1, HAL, IMPACT, PTMA, ARHGAP12, CNTD1, PHF10, USP6, ARGLU1, CCL14, CHRFAM7A, RABL2A, ALG13, SPRY1, RPL23, GRIP1, ANGPTL5, PGRMC2,
RTN1, AFTPH, MYLK4, SMIM13, EGLN1, CTDSPL2, AC025335.1, PTPRO, RWDD4, AADAC, SPAG16, CNTNAP3B, GABARAPL2, YPEL2, PAQR3, IQANK1, SHTN1, CTD-2290C23.1, IL33, CPE, FAM153A, AK4, REST, SS18L1, CLEC2A,
ELAVL4, COIL, FBXW7, VANGL2, NHLH2, GALNT1, CHSY1, RP11-504P24.3, TMEM168, RP11-203I16.7, PEX11B, LRATD1, AFF1, ZBTB43, RUNDC3B, HOOK1, NPNT, LRIG2, BCL11A, CLDND1, BMP7, GOLPH3, SMARCAD1, PTGDR, LAPTM4A,
SMNDC1, YTHDC2, MAF, PPP1R14C, C2orf69, NFIB, RAB3D, MAP3K1, CYYR1, AL928654.7, BPIFC, GTF2IP1, SMIM14, MIER3, GLTP, TPRG1, FAM76B, KLRA1P, STX19, PRIMPOL, TSPAN8, OBI1, PLEKHA1, HOMER2, TMPRSS11GP,
H3-3B, NPM1P41, MYO6, MTND5P26, RAB40B, SNIP1, ADTRP, CYP4X1, SULT1E1, TTC32, DLG2, ZNF418, RPL22, DLG5, CDC42SE2, VPS36, UBP1, FAM153B, CUL4A, CTNNBIP1, BMP3, SLC30A9, PPM1L, UNC5CL, KL,
MAL2, TNFRSF19, GPR27, ZNF548, GAN, RAB10, RPS20, CDX4, FGFR2, SLITRK2, MOB1B, DNAJB6, C5orf15, RIOX2, NMNAT3, ZBTB6, TMEM106B, MAFB, TET3, MTATP6P26, GPBP1L1, GRHL2, AP1AR, CMPK1, SLC49A4,
SH3D19, FDX1, WIF1, FOXQ1, SLC28A3, TUFT1, EIF4E, NMU, RP11-163G10.4, HECA, TRAPPC6B, RCOR3, IL22RA2, ISOC1, LRRC75A, FBXO3, RAB11A, TMEM64, KLRF2, TMED2, GRPEL2, IPMK, ETV3, HYCC2, KIF13A
